# Riboflavin monophosphate

Organism: Homo sapiens
Source: DSigDB
Evidence: Therapeutic Target Database

Inhibitor (7):
DHODH, DPYD, MT-ND1, MT-ND2, MT-ND3, NOS1, SGK1
